Organism: Danio rerio
Source: Gene Ontology annotations
Aspect: biological process
Evidence codes: IBA biological aspect of ancestor; IEA electronic annotation; IMP mutant phenotype; ISS sequence or structural similarity

Genes annotated directly (5):
- grin2aa (glutamate ionotropic receptor NMDA type subunit 2A a): involved in, IBA
- grin2bb (glutamate ionotropic receptor NMDA type subunit 2B b): involved in, IBA
- grin2ca (glutamate receptor, ionotropic, N-methyl D-aspartate 2Ca): involved in, IBA
- npas4a (neuronal PAS domain protein 4a): involved in, ISS
- pcdh19 (protocadherin 19): acts upstream of or within, IMP PMID:35460869

Genes annotated directly: involved in, IEA (27):
chrna1 chrna10a chrna10b chrna11 chrna2b chrna3 chrna4a chrna8 chrna9a chrna9b chrnb1l chrnb2 chrnb4 chrnb5a chrnb5b chrne chrng glra1 glra3 glra4a glra4b glrba p2rx3a p2rx3b p2rx4a
p2rx5 p2rx8

GO term: excitatory postsynaptic potential
A process that leads to a temporary increase in postsynaptic potential due to the flow of positively charged ions into the postsynaptic cell. The flow of ions that causes an EPSP is an excitatory postsynaptic current (EPSC) and makes it easier for the neuron to fire an action potential.
Identifier: GO:0060079
Synonyms: regulation of excitatory post-synaptic membrane potential
Parent terms: is a regulation of postsynaptic membrane potential; part of chemical synaptic transmission, postsynaptic
